actin cytoskeleton (GO:0015629)
Mus musculus, miEAA, GO Annotations indirect mature

microRNAs (286):
mmu-let-7b-5p, mmu-miR-101a-3p, mmu-miR-101b-3p, mmu-miR-105, mmu-miR-106a-5p, mmu-miR-106b-5p, mmu-miR-10a-5p, mmu-miR-10b-5p, mmu-miR-1187, mmu-miR-1188-5p, mmu-miR-1192, mmu-miR-1195, mmu-miR-1197-3p, mmu-miR-1198-5p, mmu-miR-1199-5p, mmu-miR-122-5p, mmu-miR-124-3p, mmu-miR-124-5p, mmu-miR-1249-3p, mmu-miR-1251-5p, mmu-miR-125b-5p, mmu-miR-1264-3p, mmu-miR-126a-5p, mmu-miR-129-1-3p, mmu-miR-129-2-3p,
mmu-miR-129-5p, mmu-miR-1298-5p, mmu-miR-1306-5p, mmu-miR-132-3p, mmu-miR-136-5p, mmu-miR-138-5p, mmu-miR-139-5p, mmu-miR-143-3p, mmu-miR-144-3p, mmu-miR-149-5p, mmu-miR-150-5p, mmu-miR-151-5p, mmu-miR-15a-5p, mmu-miR-16-5p, mmu-miR-17-3p, mmu-miR-17-5p, mmu-miR-181a-5p, mmu-miR-181b-5p, mmu-miR-181c-5p, mmu-miR-181d-5p, mmu-miR-182-5p, mmu-miR-185-5p, mmu-miR-186-5p, mmu-miR-1896, mmu-miR-1904,
mmu-miR-190a-5p, mmu-miR-1912-3p, mmu-miR-1929-5p, mmu-miR-1930-5p, mmu-miR-1931, mmu-miR-1933-3p, mmu-miR-1947-5p, mmu-miR-1953, mmu-miR-1954, mmu-miR-1958, mmu-miR-1960, mmu-miR-1971, mmu-miR-1981-5p, mmu-miR-199a-3p, mmu-miR-199a-5p, mmu-miR-19a-3p, mmu-miR-19b-3p, mmu-miR-1a-3p, mmu-miR-200a-3p, mmu-miR-200b-3p, mmu-miR-200c-3p, mmu-miR-202-5p, mmu-miR-205-5p, mmu-miR-206-3p, mmu-miR-208a-3p,
mmu-miR-208b-3p, mmu-miR-20a-5p, mmu-miR-20b-5p, mmu-miR-2136, mmu-miR-216b-5p, mmu-miR-218-5p, mmu-miR-21a-3p, mmu-miR-21a-5p, mmu-miR-223-3p, mmu-miR-23a-3p, mmu-miR-24-3p, mmu-miR-26a-5p, mmu-miR-290a-5p, mmu-miR-291a-3p, mmu-miR-291b-3p, mmu-miR-292a-5p, mmu-miR-294-3p, mmu-miR-295-3p, mmu-miR-297a-5p, mmu-miR-297b-3p, mmu-miR-297b-5p, mmu-miR-297c-3p, mmu-miR-297c-5p, mmu-miR-298-5p, mmu-miR-29b-1-5p,
mmu-miR-29b-3p, mmu-miR-301b-3p, mmu-miR-302a-3p, mmu-miR-302b-3p, mmu-miR-302d-3p, mmu-miR-3057-3p, mmu-miR-3058-5p, mmu-miR-3059-5p, mmu-miR-3064-5p, mmu-miR-3065-5p, mmu-miR-3067-5p, mmu-miR-3072-3p, mmu-miR-3076-5p, mmu-miR-3077-3p, mmu-miR-3079-5p, mmu-miR-3082-5p, mmu-miR-3084-3p, mmu-miR-3085-3p, mmu-miR-3087-3p, mmu-miR-3089-5p, mmu-miR-3092-3p, mmu-miR-3095-5p, mmu-miR-30a-5p, mmu-miR-30c-5p, mmu-miR-30e-5p,
mmu-miR-3100-5p, mmu-miR-3102-3p, mmu-miR-3106-5p, mmu-miR-3110-5p, mmu-miR-3113-5p, mmu-miR-320-3p, mmu-miR-324-3p, mmu-miR-325-3p, mmu-miR-326-3p, mmu-miR-329-3p, mmu-miR-33-5p, mmu-miR-330-5p, mmu-miR-335-3p, mmu-miR-339-5p, mmu-miR-340-5p, mmu-miR-342-3p, mmu-miR-343, mmu-miR-344d-3p, mmu-miR-344e-3p, mmu-miR-344f-3p, mmu-miR-3470a, mmu-miR-3471, mmu-miR-3473a, mmu-miR-3473c, mmu-miR-3473d,
mmu-miR-3475-3p, mmu-miR-34a-5p, mmu-miR-34b-5p, mmu-miR-34c-5p, mmu-miR-3572-3p, mmu-miR-361-5p, mmu-miR-362-3p, mmu-miR-362-5p, mmu-miR-363-5p, mmu-miR-369-3p, mmu-miR-374b-5p, mmu-miR-377-3p, mmu-miR-380-3p, mmu-miR-384-3p, mmu-miR-3967, mmu-miR-410-3p, mmu-miR-421-3p, mmu-miR-425-5p, mmu-miR-429-3p, mmu-miR-431-5p, mmu-miR-449a-5p, mmu-miR-449b, mmu-miR-449c-5p, mmu-miR-450b-3p, mmu-miR-450b-5p,
mmu-miR-465a-5p, mmu-miR-465b-5p, mmu-miR-465c-5p, mmu-miR-466a-3p, mmu-miR-466a-5p, mmu-miR-466b-3p, mmu-miR-466b-5p, mmu-miR-466c-3p, mmu-miR-466c-5p, mmu-miR-466d-3p, mmu-miR-466d-5p, mmu-miR-466e-3p, mmu-miR-466e-5p, mmu-miR-466f-3p, mmu-miR-466i-3p, mmu-miR-466i-5p, mmu-miR-466k, mmu-miR-466l-3p, mmu-miR-466l-5p, mmu-miR-466m-3p, mmu-miR-466n-3p, mmu-miR-466o-3p, mmu-miR-466o-5p, mmu-miR-466p-3p, mmu-miR-466p-5p,
mmu-miR-466q, mmu-miR-467b-3p, mmu-miR-467c-3p, mmu-miR-467d-3p, mmu-miR-467e-3p, mmu-miR-467f, mmu-miR-467g, mmu-miR-493-3p, mmu-miR-495-3p, mmu-miR-499-5p, mmu-miR-5101, mmu-miR-511-3p, mmu-miR-511-5p, mmu-miR-5110, mmu-miR-5113, mmu-miR-5114, mmu-miR-5116, mmu-miR-5121, mmu-miR-5125, mmu-miR-5127, mmu-miR-5133, mmu-miR-5135, mmu-miR-532-3p, mmu-miR-532-5p, mmu-miR-539-5p,
mmu-miR-541-5p, mmu-miR-544-3p, mmu-miR-546, mmu-miR-568, mmu-miR-582-5p, mmu-miR-653-5p, mmu-miR-664-3p, mmu-miR-665-3p, mmu-miR-669a-3-3p, mmu-miR-669a-3p, mmu-miR-669b-5p, mmu-miR-669c-3p, mmu-miR-669e-5p, mmu-miR-669f-3p, mmu-miR-669g, mmu-miR-669n, mmu-miR-669o-3p, mmu-miR-671-5p, mmu-miR-672-3p, mmu-miR-674-5p, mmu-miR-675-3p, mmu-miR-677-5p, mmu-miR-682, mmu-miR-6902-3p, mmu-miR-6908-3p,
mmu-miR-692, mmu-miR-694, mmu-miR-6951-3p, mmu-miR-7013-3p, mmu-miR-703, mmu-miR-7042-5p, mmu-miR-706, mmu-miR-7078-3p, mmu-miR-709, mmu-miR-7116-3p, mmu-miR-714, mmu-miR-7217-5p, mmu-miR-7229-3p, mmu-miR-741-3p, mmu-miR-743a-3p, mmu-miR-743b-3p, mmu-miR-743b-5p, mmu-miR-758-3p, mmu-miR-759, mmu-miR-760-3p, mmu-miR-760-5p, mmu-miR-762, mmu-miR-7a-1-3p, mmu-miR-7a-2-3p, mmu-miR-7a-5p,
mmu-miR-7b-5p, mmu-miR-804, mmu-miR-875-5p, mmu-miR-876-5p, mmu-miR-877-5p, mmu-miR-882, mmu-miR-883a-3p, mmu-miR-883b-3p, mmu-miR-9-5p, mmu-miR-93-5p, mmu-miR-96-5p
